Organism: Rattus norvegicus
Source: miEAA, GO Annotations indirect mature

microRNAs (4):
- rno-miR-124-3p
- rno-miR-133a-5p
- rno-miR-199a-5p
- rno-miR-29a-3p

microRNA set: protein localization to plasma membrane (GO:0072659)
